PRG4 (Homo sapiens): relations recorded in curated interaction databases

PRG4 interacts with ADGRG2 (HPRD) [PMID 15174051]; ADRA1B (HPRD) [PMID 15174051]; AGA (HPRD) [PMID 15174051]; AHSG (HPRD) [PMID 15174051]; ALB (HPRD) [PMID 15174051]; AMPD3 (HPRD) [PMID 15174051]; ANLN (BioGRID) [PMID 31586073]; AP1M1 (HPRD) [PMID 15174051]; AP4E1 (HPRD) [PMID 15174051]; APOA1 (HPRD) [PMID 15174051]; APOA2 (HPRD) [PMID 15174051]; APOA4 (HPRD) [PMID 15174051]; APOC1 (HPRD) [PMID 15174051]; APOC2 (HPRD) [PMID 15174051]; APOC3 (HPRD) [PMID 15174051]; APOE (HPRD) [PMID 15174051]; ATM (HPRD) [PMID 15174051]; BBC3 (HPRD) [PMID 15174051]; CABLES1 (HPRD) [PMID 15174051]; CAMTA1 (HPRD) [PMID 15174051]; CDC45 (HPRD) [PMID 15174051]; CDCP1 (HPRD) [PMID 15174051]; CEP44 (HPRD) [PMID 15174051]; CFB (HPRD) [PMID 15174051]; CFD (HPRD) [PMID 15174051].
PRG4 interacts with CFH (HPRD) [PMID 15174051]; CHKB (HPRD) [PMID 15174051]; CLCA2 (HPRD) [PMID 15174051]; CNOT1 (HPRD) [PMID 15174051]; CRB1 (HPRD) [PMID 15174051]; CROT (HPRD) [PMID 15174051]; CST3 (HPRD) [PMID 15174051]; CTSL (HPRD) [PMID 15174051]; DCD (HPRD) [PMID 15174051]; DERL1 (HPRD) [PMID 15174051]; DGKG (HPRD) [PMID 15174051]; DICER1 (HPRD) [PMID 15174051]; DMD (HPRD) [PMID 15174051]; EXOC1 (HPRD) [PMID 9655500, 14525976]; EXOC2 (HPRD) [PMID 9655500, 14525976]; EXOC3 (HPRD) [PMID 9655500]; EXOC4 (HPRD) [PMID 9655500, 14525976]; EXOC5 (HPRD) [PMID 9655500, 14525976]; EXOC7 (HPRD) [PMID 9655500]; EXOC8 (HPRD) [PMID 9655500]; F2 (HPRD) [PMID 15174051]; F7 (HPRD) [PMID 15174051]; FGA (HPRD) [PMID 15174051]; FN1 (HPRD) [PMID 15174051]; GABBR1 (HPRD) [PMID 15174051].
PRG4 interacts with GARIN5B (HPRD) [PMID 15174051]; GCN1 (HPRD) [PMID 15174051]; GFAP (HPRD) [PMID 15174051]; GJC2 (HPRD) [PMID 15174051]; GRAP2 (HPRD) [PMID 15174051]; GRB2 (IntAct) [PMID 17474147]; GSN (HPRD) [PMID 15174051]; H2AC12 (IntAct/BioGRID) [PMID 30021884]; HP (HPRD) [PMID 15174051]; HPX (HPRD) [PMID 15174051]; IGDCC4 (HPRD) [PMID 15174051]; IGHG1 (HPRD) [PMID 15174051]; IGKC (HPRD) [PMID 15174051]; ITGA2 (HPRD) [PMID 15174051]; ITGB5 (HPRD) [PMID 15174051]; ITIH1 (HPRD) [PMID 15174051]; JARID2 (HPRD) [PMID 15174051]; KCNMA1 (HPRD) [PMID 15174051]; KLK3 (HPRD) [PMID 15174051]; KRT1 (HPRD) [PMID 15174051]; KRT10 (HPRD) [PMID 15174051]; KRT13 (HPRD) [PMID 15174051]; KRT14 (HPRD) [PMID 15174051]; KRT16 (HPRD) [PMID 15174051]; KRT5 (HPRD) [PMID 15174051].
PRG4 interacts with KRT6A (HPRD) [PMID 15174051]; KRT6B (HPRD) [PMID 15174051]; KRT9 (HPRD) [PMID 15174051]; LAT (HPRD) [PMID 15174051]; LDB3 (HPRD) [PMID 15174051]; MAP1B (IntAct/BioGRID) [PMID 30021884]; MIA2 (HPRD) [PMID 15174051]; MYC (IntAct) [PMID 21150319]; MYL4 (HPRD) [PMID 15174051]; NCL (IntAct/BioGRID) [PMID 30021884]; NCOA3 (HPRD) [PMID 15174051]; NLRC4 (HPRD) [PMID 15174051]; NPHS1 (HPRD) [PMID 15174051]; OBSL1 (HPRD) [PMID 15174051]; OR2T6 (HPRD) [PMID 15174051]; OR3A2 (HPRD) [PMID 15174051]; OR8D2 (HPRD) [PMID 15174051]; PALB2 (HPRD) [PMID 15174051]; PCDH1 (HPRD) [PMID 15174051]; PCED1B (HPRD) [PMID 15174051]; PDE4B (HPRD) [PMID 15174051]; PDZRN4 (HPRD) [PMID 15174051]; PEG3 (HPRD) [PMID 15174051]; PF4V1 (HPRD) [PMID 15174051]; PLA2G4F (HPRD) [PMID 15174051].
PRG4 interacts with PLAG1 (HPRD) [PMID 15174051]; POU6F2 (HPRD) [PMID 15174051]; PPBP (HPRD) [PMID 15174051]; PRSS3 (HPRD) [PMID 15174051]; QTRT2 (HPRD) [PMID 15174051]; RANBP2 (HPRD) [PMID 15174051]; RANBP3 (HPRD) [PMID 15174051]; RECQL4 (BioGRID) [PMID 29229926]; RESF1 (HPRD) [PMID 15174051]; RLF (HPRD) [PMID 15174051]; RNF123 (BioGRID) [PMID 29676528]; RYR2 (HPRD) [PMID 15174051]; SACS (HPRD) [PMID 15174051]; SCAF1 (HPRD) [PMID 15174051]; SCN5A (HPRD) [PMID 15174051]; SEC61B (HPRD) [PMID 15174051]; SEMA6C (HPRD) [PMID 15174051]; SERPING1 (HPRD) [PMID 15174051]; SETX (HPRD) [PMID 15174051]; SGO2 (HPRD) [PMID 15174051]; SH3BP5 (HPRD) [PMID 15174051]; SLA2 (HPRD) [PMID 15174051]; SLC1A5 (HPRD) [PMID 15174051]; SLC25A13 (HPRD) [PMID 15174051]; SLC9A8 (HPRD) [PMID 15174051].
PRG4 interacts with SORBS3 (HPRD) [PMID 15174051]; SPAST (HPRD) [PMID 15174051]; SPATA31A7 (HPRD) [PMID 15174051]; ST13 (HPRD) [PMID 15174051]; THRAP3 (HPRD) [PMID 15174051]; TIAM1 (HPRD) [PMID 15174051]; TLN2 (HPRD) [PMID 15174051]; TMEM115 (HPRD) [PMID 15174051]; TRAPPC11 (HPRD) [PMID 15174051]; TRIM25 (BioGRID) [PMID 29117863]; TSC22D1 (HPRD) [PMID 15174051]; TTN (HPRD) [PMID 15174051]; TTPAL (HPRD) [PMID 15174051]; TTR (HPRD) [PMID 15174051]; ZNF232 (HPRD) [PMID 15174051]; ZNF292 (HPRD) [PMID 15174051].